Organism: Arabidopsis thaliana
Source: Gene Ontology annotations
Aspect: biological process
Evidence codes: IBA biological aspect of ancestor; IDA direct assay; IEA electronic annotation; IEP expression pattern; IGI genetic interaction; IMP mutant phenotype; ISS sequence or structural similarity; TAS traceable author statement

Genes annotated directly (115):
- A/N-InvC (Plant neutral invertase family protein): acts upstream of or within, IEP PMID:21499259
- APRR2 (CheY-like two-component responsive regulator family protein): acts upstream of or within, TAS PMID:11100772
- APT1 (adenine phosphoribosyl transferase 1): acts upstream of or within, IEP PMID:21499259
- ARC5 (P-loop containing nucleoside triphosphate hydrolases superfamily protein): acts upstream of or within, IEP PMID:21499259
- ARR3 (response regulator 3): acts upstream of or within, IMP PMID:16326927
- ARR4 (response regulator 4): acts upstream of or within, IMP PMID:16326927
- ARR9 (response regulator 9): acts upstream of or within, IMP PMID:16326927 | involved in, IBA; IEA
- AT1G72390 (nuclear receptor coactivator): involved in, IEP PMID:24127609
- AT2G16365 (F-box family protein): acts upstream of or within, IEP PMID:26839287 | involved in, IBA
- AT2G37000 (TCP family transcription factor): acts upstream of or within, IMP PMID:21183706
- AT2G47890 (B-box type zinc finger protein with CCT domain-containing protein): acts upstream of or within, IEP PMID:33367254
- AT3G01060 (lysine-tRNA ligase): acts upstream of or within, IEP PMID:21499259
- AT3G12320 (uncharacterized protein): acts upstream of or within, IEP PMID:21499259 | involved in, IEA
- AT3G54500 (agglutinin-like protein): involved in, IEA
- AT3G55960 (Haloacid dehalogenase-like hydrolase (HAD) superfamily protein): acts upstream of or within, IEP PMID:21499259
- AT3G56480 (myosin heavy chain-like protein): acts upstream of or within, IEP PMID:21499259
- AT4G02630 (Protein kinase superfamily protein): acts upstream of or within, IEP PMID:21499259
- AT4G09970 (uncharacterized protein): acts upstream of or within, IEP PMID:21499259
- AT4G30350 (Double Clp-N motif-containing P-loop nucleoside triphosphate hydrolases superfamily protein): acts upstream of or within, IEP PMID:21499259
- AT4G34550 (F-box protein): involved in, IBA
- AT4G35160 (O-methyltransferase family protein): involved in, IEP PMID:32064655
- AT5G06980 (uncharacterized protein): involved in, IEA
- AT5G12050 (rho GTPase-activating protein): acts upstream of or within, IEP PMID:21499259 | involved in, IBA
- AT5G52660 (Homeodomain-like superfamily protein): involved in, IMP PMID:38481435
- AT5G64170 (dentin sialophosphoprotein-like protein): involved in, IEA
- ATH13 (ABC2 homolog 13): involved in, IEP PMID:18390807
- BBX19 (B-box type zinc finger family protein): acts upstream of or within, IEP PMID:21499259
- BBX30 (B-box type zinc finger family protein): involved in, IEP PMID:27015278
- BBX31 (B-box type zinc finger family protein): involved in, IEP PMID:27015278
- BME3 (Plant-specific GATA-type zinc finger transcription factor family protein): acts upstream of or within, IEP PMID:17208962
- BOA (Homeodomain-like superfamily protein): acts upstream of or within, IMP PMID:21447790 | involved in, IBA
- BT2 (BTB and TAZ domain protein 2): acts upstream of or within, IEP PMID:19525324
- bZIP3 (basic leucine-zipper 3): involved in, IEP PMID:40801221
- CCA1: acts upstream of or within, IMP PMID:19218364; IGI with LHY PMID:21471455; IEP PMID:21499259; IMP PMID:25246594; 1 more
- CCL (CCR-like protein): involved in, IEP PMID:11158533
- CCR1: involved in, IEP PMID:7513083; IEA
- CCR2: involved in, IEP PMID:7513083; IEP PMID:9238008; IEA
- CGA1 (cytokinin-responsive gata factor 1): acts upstream of or within, IEP PMID:17208962
- CKA1 (casein kinase alpha 1): acts upstream of or within, IGI with CKA3, CKA2 PMID:21900482
- CKA2 (casein kinase II, alpha chain 2): acts upstream of or within, IGI with CKA3, CKA1 PMID:21900482
- CKA3 (Protein kinase superfamily protein): acts upstream of or within, IGI with CKA2, CKA1 PMID:21900482
- CKB4 (casein kinase II beta subunit 4): acts upstream of or within, IMP PMID:17662034
- COL1 (CONSTANS-like 1): acts upstream of or within, IMP PMID:11359606
- COL9 (CONSTANS-like 9): acts upstream of or within, IEP PMID:21499259
- COR15A (cold-regulated 15a): involved in, IGI with CCA1 PMID:21471455
- CRB (chloroplast RNA binding protein): acts upstream of or within, IEP PMID:17617174; IMP PMID:17617174
- CRY1 (cryptochrome 1): involved in, IEP PMID:11743105
- CRY2 (cryptochrome 2): involved in, IEP PMID:11743105
- CSP41A (chloroplast stem-loop binding protein of 41 kDa): involved in, ISS
- CYP72A8 (cytochrome P450, family 72, subfamily A, polypeptide 8): acts upstream of or within, IEP PMID:21499259
- EIF4E (eukaryotic translation initiation factor 4E): acts upstream of or within, IMP PMID:39145515
- ELF3 (hydroxyproline-rich glycoprotein family protein): acts upstream of or within, IMP PMID:11402162
- EPR1: acts upstream of or within, IEP PMID:19805390; IEP PMID:21499259
- ERD7 (Senescence/dehydration-associated protein-like protein): involved in, IEP PMID:18202002
- FBH1 (basic helix-loop-helix (bHLH) DNA-binding superfamily protein): acts upstream of or within, IMP PMID:25246594 | involved in, IEP PMID:25246594
- FHY3 (far-red elongated hypocotyls 3): acts upstream of or within, IMP PMID:17012604
- FIM1 (fimbrin 1): acts upstream of or within, IEP PMID:21499259
- FIO1 (methyltransferase): acts upstream of or within, IMP PMID:18281507
- FKF1 (flavin-binding, kelch repeat, f box 1): acts upstream of or within, IMP PMID:10847687; IDA PMID:17872410 | involved in, IEA
- FSD1 (Fe superoxide dismutase 1): acts upstream of or within, IEP PMID:9765550
- GATA1 (GATA transcription factor 1): acts upstream of or within, IEP PMID:17208962
- GATA12 (GATA transcription factor 12): acts upstream of or within, IEP PMID:17208962
- GATA3 (GATA transcription factor 3): acts upstream of or within, IEP PMID:17208962
- GATA7 (GATA transcription factor 7): acts upstream of or within, IEP PMID:17208962
- GATA9 (GATA transcription factor 9): acts upstream of or within, IEP PMID:17208962
- GI (gigantea protein (GI)): acts upstream of or within, IDA PMID:17872410
- GNC (GATA type zinc finger transcription factor family protein): acts upstream of or within, IEP PMID:17208962
- GRP7: acts upstream of or within, IEP PMID:9238008; TAS PMID:9238008
- GSL1 (glucan synthase-like 1): acts upstream of or within, IEP PMID:21499259
- HAM3 (GRAS family transcription factor): acts upstream of or within, IEP PMID:21499259
- JMJ14 (JUMONJI 14): involved in, IEP PMID:31429787; IMP PMID:31429787
- JMJD5 (2-oxoglutarate (2OG) and Fe(II)-dependent oxygenase superfamily protein): acts upstream of or within, IMP PMID:21115819 | involved in, IBA
- KAT2 (potassium channel KAT1-like protein): acts upstream of or within, IMP PMID:18367672
- LCL1 (LHY/CCA1-like 1): acts upstream of or within, IMP PMID:19218364 | involved in, IEP PMID:38481435; IMP PMID:38481435
- LHY (Homeodomain-like superfamily protein): acts upstream of or within, IGI with CCA1 PMID:21471455
- LTI78 (low-temperature-responsive protein 78 (LTI78) / desiccation-responsive protein 29A (RD29A)): involved in, IEP PMID:17227550
- MPK7 (MAP kinase 7): acts upstream of or within, TAS PMID:12119167
- NANA (Eukaryotic aspartyl protease family protein): involved in, IEP PMID:22987884
- NFXL2 (NF-X1-type zinc finger protein NFXL2): acts upstream of or within, IMP PMID:21300918
- NSI (nuclear shuttle interacting): involved in, IEP PMID:32064655
- OHP (one helix protein): involved in, IEP PMID:10794534
- OMT1 (O-methyltransferase 1): involved in, IEP PMID:32064655
- PAR2 (phy rapidly regulated 2): acts upstream of or within, IEP PMID:21499259
- PCC1: involved in, IDA PMID:14614626; IDA PMID:19781011
- PCL1 (Homeodomain-like superfamily protein): acts upstream of or within, IMP PMID:16006522 | involved in, IEP PMID:16164597; IBA
- PEX11E (peroxin 11E): acts upstream of or within, IEP PMID:21499259
- PHOT1 (phototropin 1): acts upstream of or within, IMP PMID:26215041 | involved in, IEA
- PHOT2 (phototropin 2): acts upstream of or within, IMP PMID:26215041 | involved in, IEA
- PHR1: acts upstream of or within, IEP PMID:21499259
- PRR3 (pseudo-response regulator 3): acts upstream of or within, TAS PMID:11100772 | involved in, IBA; IEA
- PRR5 (two-component response regulator-like protein): acts upstream of or within, TAS PMID:11100772; IMP PMID:12461138; IMP PMID:14634148 | involved in, IBA; IEA
- PRR7 (pseudo-response regulator 7): acts upstream of or within, TAS PMID:11100772; IMP PMID:15695441 | involved in, IBA; IEA
- PRR9 (pseudo-response regulator 9): acts upstream of or within, TAS PMID:11100772; TAS PMID:12068096; IMP PMID:15767265 | involved in, IBA; IEA
- PTAC16 (plastid transcriptionally active 16): acts upstream of or within, IEP PMID:21499259
- RFI2 (RING/U-box superfamily protein): involved in, IEP PMID:16709197
- RR3 (response regulator 3): acts upstream of or within, IMP PMID:16326927 | involved in, IBA; IEA
- RR5 (response regulator 5): acts upstream of or within, IMP PMID:16326927
- RVE1 (Homeodomain-like superfamily protein): acts upstream of or within, IEP PMID:19805390
- RVE2 (Homeodomain-like superfamily protein): acts upstream of or within, IEP PMID:17587236; IEP PMID:19805390
- RVE8 (Homeodomain-like superfamily protein): involved in, IEP PMID:38481435; IMP PMID:38481435
- SDG2 (SET domain protein 2): involved in, IEP PMID:31429787; IMP PMID:31429787
- SHM1 (serine transhydroxymethyltransferase 1): involved in, IEP PMID:10806255
- SHM4 (serine hydroxymethyltransferase 4): involved in, IEP PMID:10806255
- SIC (hydroxyproline-rich glycoprotein family protein): acts upstream of or within, IEP PMID:27624757; IMP PMID:27624757
- SPT (basic helix-loop-helix (bHLH) DNA-binding superfamily protein): acts upstream of or within, IEP PMID:21499259
- SRF3 (STRUBBELIG-receptor family 3): acts upstream of or within, IEP PMID:21499259
- SRR1 (sensitivity to red light reduced protein (SRR1)): involved in, IMP PMID:12533513
- STN7 (Serine/Threonine kinase domain protein): acts upstream of or within, IEP PMID:17617174 | involved in, IBA
- SWEET17 (Nodulin MtN3 family protein): involved in, IEP PMID:23583552
- TBL10 (trichome birefringence-like protein (DUF828)): acts upstream of or within, IEP PMID:21499259
- TCP15 (TCP family transcription factor): acts upstream of or within, IMP PMID:21183706
- TOC1 (CCT motif -containing response regulator protein): acts upstream of or within, IEP PMID:10926537; TAS PMID:11100772 | involved in, IBA; IEA
- WNK1 (with no lysine (K) kinase 1): acts upstream of or within, IEP PMID:12091722
- ZIM (GATA-type zinc finger protein with TIFY domain-containing protein): acts upstream of or within, IEP PMID:17208962 | involved in, IBA
- ZTL (Galactose oxidase/kelch repeat superfamily protein): acts upstream of or within, TAS PMID:10847686; IMP PMID:11260718; TAS PMID:11260718 | involved in, IEA

Shown not to apply (1):
- PIF3 (phytochrome interacting factor 3): involved in, IMP PMID:16055924

Further genes annotated to more specific terms (9):
- EMB3142 (nuclear pore complex protein (DUF3414))
- FER (Malectin/receptor-like protein kinase family protein)
- AT5G63440 (hypothetical protein (DUF167))
- VEL1 (vernalization5/VIN3-like protein)
- COL4 (zinc finger CONSTANS-like protein)
- UVR3 (DNA photolyase family protein)
- PHYB (phytochrome B)
- LIP1
- SFR6 (sensitive to freezing 6)

GO term: circadian rhythm
Any biological process in an organism that recurs with a regularity of approximately 24 hours.
Identifier: GO:0007623
Synonyms: circadian process
Parent terms: is a rhythmic process
Child terms with annotated genes: circadian regulation of calcium ion oscillation (3); circadian regulation of gene expression (16); circadian behavior (2); circadian regulation of translation (1)
